positive regulation of adenylate cyclase-inhibiting opioid receptor signaling pathway (GO:1900731)
Mus musculus, miEAA, GO Annotations indirect mature

microRNAs (8):
- mmu-miR-362-3p
- mmu-miR-1960
- mmu-miR-677-5p
- mmu-miR-152-3p
- mmu-miR-1894-5p
- mmu-miR-329-3p
- mmu-miR-148a-3p
- mmu-miR-148b-3p
